GO term: (3R)-hydroxyacyl-[acyl-carrier-protein] dehydratase activity
Species: Escherichia coli K-12
Database: Gene Ontology annotations
Description: Catalysis of the reaction: a (3R)-hydroxyacyl-[acyl-carrier-protein] = a (2E)-enoyl-[acyl-carrier-protein] + H2O.
Identifier: GO:0019171
Synonyms: 3-hydroxyacyl-[acyl-carrier protein] dehydratase activity; 3-hydroxyacyl-ACP dehydratase activity
Parent terms: is a hydro-lyase activity
Aspect: molecular function
Evidence codes: EXP inferred from experiment; IBA biological aspect of ancestor; IDA direct assay; IEA electronic annotation

Genes annotated directly (2):
- fabA (beta-hydroxyacyl-acyl carrier protein dehydratase/isomerase): enables, EXP PMID:10629181; EXP PMID:7592873; IDA PMID:8910376; IEA; 1 more
- fabZ (3-hydroxy-acyl-): enables, EXP PMID:10629181; EXP PMID:7806516; IDA PMID:8910376; IEA; 1 more
